PMC7347010-mmc2.xlsx-Up Regulated Genename-Ensembl Genename
Homo sapiens, Enrichr library Rummagene signatures

Study: PMC7347010
Set type: gene sets mined from supplementary tables of open-access papers
Resource: https://rummagene.com/

Labelled up (214):
ACAT2 AIFM1 AMOT ANKMY2 APLNR ATP1A2 ATP2B1 AVEN BAHCC1 BASP1 BCAT1 BCORL1 BGN BMP2 CACNA1G CALM3 CAPN6 CCDC136 CCND1 CD248 CD99L2 CDH2 CDH6 CETN2 CHD3
CHD7 CITED2 CKAP2 CLIP3 CNTFR COL11A1 COL26A1 COL2A1 COL3A1 COL4A5 COL4A6 COL5A1 COL9A2 CPXM1 CTXN1 CYP26A1 DACH1 DENND2A DLK1 DNAJA1 DPYSL5 DUSP6 EFHD2 EFNB1 EFS
EMILIN1 EMX2 ENC1 EPHA4 EPHA7 EPHB2 EPHB3 EPOP ETV5 EZH2 FADS1 FADS2 FAM171A2 FBN1 FBN2 FDFT1 FEZF2 FGFBP3 FJX1 FLNC FOXB2 FOXP4 FRZB FSCN1 FST
FZD2 GBX2 GLI3 GPC3 GPX3 GREB1L H2AX HAS3 HES6 HIPK2 HMGCR HMGCS1 HOMER3 HPRT1 HTATSF1 IER3 IGDCC3 IGFBP5 IL17RD INCENP INSIG1 IRX1 KIRREL1 KLHDC8B LDLR
LEF1 LHFPL6 LHX2 LHX5 LIX1 LMNB2 LRP2 LRRC4B MACROH2A2 MAGED1 MAP1A MAP2 MAP6 MAP7D1 MDK MEIS3 MEIS3P1 MEIS3P2 MMP2 MN1 MPP2 MRC2 MSI1 MTSS2 MYL4
MYO9B NGFR NHERF1 NKD1 NR2F1 NR2F2 NR5A2 NRGN NTS NUDT8 OAF ODC1 OSBPL11 OTX2 PABIR2 PAX3 PDHA1 PEG10 PHC2 PIK3R1 PJA1 PKDCC PLCB3 POSTN PREX1
PRTG PTN PTPN13 PTPRZ1 RAI1 RBM24 RHOB RSPO1 RSPO3 SACS SALL1 SALL3 SCUBE1 SDK2 SEMA7A SERPINH1 SFRP2 SH3BP4 SIPA1L2 SIX3 SMARCA1 SMC1A SMC3 SMIM24 SMOC1
SNCG SOX21 SOX9 SP5 SPRY2 SQLE ST6GALNAC5 STMN2 TFAP2B TMEM109 TMEM123 TMEM88 TNC TNMD TNRC18 TP53BP1 TPBG TPM2 TRIM44 TSPAN18 TSPAN6 TYMS UHRF1 USP3 VIM
WLS WNT5A WNT5B WNT8B ZEB1 ZEB2 ZFHX4 ZIC2 ZIC5 ZNF423 ZNF521 ZNF580 ZNF608 ZNF664
